GO term: actin cortical patch organization
Species: Aspergillus nidulans FGSC A4
Database: Gene Ontology annotations
Description: A process that is carried out at the cellular level and results in the assembly, arrangement of constituent parts, or disassembly of an actin cortical patch, a discrete actin-containing structure found at the plasma membrane in cells, at sites of endocytosis.
Identifier: GO:0044396
Synonyms: actin cortical patch organisation
Parent terms: is a cellular component organization; part of cortical actin cytoskeleton organization
Child terms with annotated genes: actin cortical patch assembly (5)
Aspect: biological process
Evidence codes: IBA biological aspect of ancestor; IEA electronic annotation

Genes annotated directly (2):
- ANIA_00140 (actin-related protein 3): involved in, IBA; IEA
- ANIA_00306 (actin-related protein 2/3 complex subunit 2): involved in, IBA; IEA

Genes annotated directly: involved in, IEA (6):
- ANIA_08065 (actin-related protein 2/3 complex subunit 3)
- ANIA_05778 (WD40 repeat domain-containing protein)
- ANIA_08698 (actin-related protein 2/3 complex subunit 4 family protein)
- ANIA_00673 (actin-related protein 2)
- pfy1 (profilin)
- ANIA_05686 (tropomyosin tpmA)

Further genes annotated to more specific terms (5):
ANIA_02756, ANIA_10515, ANIA_03696, ANIA_03732, ANIA_01462
